Organism: Homo sapiens
Source: ChEA3 tissue library, skin
Content: genes co-expressed with the factor in samples of this tissue

Co-expressed genes (300):
PTPRC TRAF3IP3 ITK FYB1 SASH3 CD84 SLA AKNA TBC1D10C ITGAL CD3E GPRIN3 CD3D NLRC5 BTLA P2RY10 UBASH3A CD2 CORO1A NCKAP1L DOCK8 TRAC DOCK2 GPR174 SKAP1
RASAL3 TRAJ3 TRAJ7 TRAJ6 EVL ANKRD44 MTCO2P33 ARHGAP45 TMC8 CD28 FGD3 CLEC2D NLRC3 ARHGAP30 PARVG GVINP1 TRAT1 TRAJ2 TRAJ4 IKZF3 CD48 P2RY8 TRAJ1 TRAJ5 CD52
BIN2 IL2RG IKZF1 ITGB2 PPP1R16B PTPRCAP PTPN7 LDLRAD4 SNX20 SIRPG PSTPIP1 ADCY7 TIGIT PLCB2 CD5 TESPA1 PIK3CG TRAJ13 BIRC3 TIFAB SPOCK2 PRKCH LCP1 WDFY4 CTLA4
MYO1G CD247 TRAJ10 ARHGAP25 RCSD1 E2F3P1 IL17REL FMNL1 CYTH4 CTHRC1P1 CD53 NCR3 ABCD2 TNFSF8 TRAJ28 TRAJ8 JAML MYO1F TRBJ1-2 TRAJ9 RP11-1094M14.8 IL10RA TRBJ1-4 ARHGAP4 TRAJ18
PIK3R5 SEMA4D CIITA TIMD4 TRAJ19 FLT3 TRAJ29 C11orf21 CCDC141 TRAJ12 CYTH1 JAKMIP1 MYO7A TRAJ17 TRAJ26 WDR74 TRAJ25 RP11-686D22.10 CXCR3 PDCD1 AC013264.1 TRAJ14 ANTXRLP1 TRAJ33 SLAMF1
HCLS1 TCF7 IL16 FAM78A SH2D1A CD4 RESF1 TRGC1 TRBJ1-6 TRBJ1-3 TRBJ1-5 TRGV4 SLCO2B1 ARHGAP9 TRAJ37 SPN TFEC IL21R PEBP1P3 TRAJ31 PTPN6 SYNE3 FCRL3 RNF213 TRAJ21
LCP2 ATP2A3 TRAJ36 CCR5 TRAJ20 CCDC88C TOMM20P2 RASGRP1 ACAP1 SCML4 WIPF1 CCR8 ARHGEF6 LAT BATF RASSF2 CTB-133G6.1 TRAJ16 CCR7 TRBC2 ZNF354B TNFRSF1B TAGAP CD74 IL6R
TRAJ22 PCSK5 TRGV2 FNBP1 AOAH TRAJ34 RASSF5 SAMHD1 SFMBT2 TSPOAP1 IRF8 SELL ARHGDIB TENM1 CCDC88B CARINH RP11-322D14.1 CYTIP CARMIL2 S1PR4 DENND2D TRAJ38 MTND1P30 UNC13D CYBB
IKZF2 CD226 GIMAP5 AKAP13 ITGB7 ICOS PSD4 TRGV1 CYLD ENTPD1 ITGAM TRAJ27 AC019185.2 KIR3DL2 SMG1P3 ZC3H12D ELMO1 HLA-DPB1 RASGRP2 TRBC1 LTB TRAJ24 MLLT6 BLK IL2RB
APOL6 CCR4 GPR55 LAPTM5 CD163 EOMES CSF1R NPIPB4 JAK3 CD80 KLHL6 HLA-DQA1 CD69 PTPN22 GIMAP4 MPEG1 LEF1 CD244 CXCL9 RP11-142I2.1 TMC6 RNF19A GIMAP7 FUT7 TNFRSF4
NBPF19 TRAJ32 ATM NRROS WAS TRAV8-4 HERC1 ITGAX SIT1 SIGLEC1 RIMBP3 CYFIP2 PTH2R HLA-DMB PLEK TRAJ30 SORL1 ADA2 LY75 TRGJ1 TRGJ2 FCGR2C CD6 ALOX5 CD8B
GPR183 TRAJ39 FGD2 ADAM28 HLA-DPA1 ITPR1 TRGC2 RP11-379I19.2 NAPSB STK17B TRAJ44 ADAMDEC1 CD96 MS4A6A UTRN LCK STK4 VAV1 CD200R1 NFATC2 RASSF4 GARIN3 TIGD1 MPV17L IKBKB

Transcription factor: ZNF831 (zinc finger protein 831)
